microglia development
Macaca mulatta, Gene Ontology annotations

The process aimed at the progression of a microglial cell over time, from initial commitment of the cell to a specific fate, to the fully functional differentiated cell.

Identifier: GO:0014005
Synonyms: microglial cell development
Parent terms: is a glial cell development; is a myeloid cell development; part of microglia differentiation
Aspect: biological process
Evidence codes: IEA electronic annotation

Genes annotated directly (2):
- NRROS (negative regulator of reactive oxygen species): involved in, IEA
- APP (amyloid beta precursor protein): involved in, IEA
